Organism: Drosophila melanogaster
Source: Gene Ontology annotations
Aspect: biological process
Evidence codes: IDA direct assay; IMP mutant phenotype

Genes annotated directly (3):
- Lkb1 (Lkb1 kinase): involved in, IDA PMID:22248825
- Sgt1 (suppressor-of-G2-allele-of-skp1): involved in, IDA PMID:22248825
- tws (twins): involved in, IMP PMID:19374896

GO term: maintenance of neuroblast polarity
The maintenance of the apicobasal polarity of a neuroblast cell, a progenitor of the central nervous system.
Identifier: GO:0045201
Synonyms: maintenance of neuroblast cell polarity
Parent terms: is a maintenance of cell polarity; is a establishment or maintenance of neuroblast polarity
